# GO0004707 map kinase activity

Organism: Rattus norvegicus
Source: miEAA, miRWalk GO mature

microRNAs (2):
- rno-miR-24-3p
- rno-miR-290
